Organism: Mus musculus
Source: miEAA, GO Annotations indirect mature

microRNAs (20):
- mmu-miR-503-5p
- mmu-miR-3071-5p
- mmu-miR-15b-5p
- mmu-miR-3473c
- mmu-miR-195a-5p
- mmu-miR-322-5p
- mmu-miR-15a-5p
- mmu-miR-717
- mmu-miR-3470b
- mmu-miR-497a-5p
- mmu-miR-3087-3p
- mmu-miR-5119
- mmu-miR-3110-5p
- mmu-miR-1192
- mmu-miR-495-3p
- mmu-miR-16-5p
- mmu-miR-1264-3p
- mmu-miR-1907
- mmu-miR-5125
- mmu-miR-493-3p

microRNA set: histone H2A K63-linked ubiquitination (GO:0070535)
